Disease: glycine encephalopathy 1
Species: Rattus norvegicus
Database: Alliance of Genome Resources disease annotations
Description: A glycine encephalopathy that has material basis in homozygous or compound heterozygous mutation in the GLDC gene, a member of the mitochondrial glycine cleavage system that encodes the P protein, on chromosome 9p24.
Identifier: DOID:0070616
Synonyms: GCE1
Parent terms: is a glycine encephalopathy
Evidence codes: IEA electronic annotation

Associated genes (1):
- Gldc (glycine decarboxylase): implicated via orthology, IEA based on GLDC (Hsa)
